Organism: Drosophila melanogaster
Source: FlyEnrichr library KEGG 2019
Set type: genes taking part in a curated pathway

Genes (10):
FASN2, beg, hll, CG3961, bgm, CG12170, FASN3, Acsl, FASN1, ACC

Gene list: Fatty acid biosynthesis
